Marijuana Abuse
Homo sapiens, DisGeNET, all sources

UMLS: C0024809
Class: Mental or Behavioral Dysfunction

Score 0.3 or more (32):
- CNR1 (cannabinoid receptor 1)
- COMT (catechol-O-methyltransferase)
- FAAH (fatty acid amide hydrolase)
- AKT1 (AKT serine/threonine kinase 1)
- DRD2 (dopamine receptor D2)
- CNR2 (cannabinoid receptor 2)
- DRD4 (dopamine receptor D4)
- PENK (proenkephalin)
- SLC6A4 (solute carrier family 6 member 4)
- IL1B (interleukin 1 beta)
- ABCB1 (ATP binding cassette subfamily B member 1)
- CALM1 (calmodulin 1)
- CALM2 (calmodulin 2)
- CHRM5 (cholinergic receptor muscarinic 5)
- MAPK14 (mitogen-activated protein kinase 14)
- EGFR (epidermal growth factor receptor)
- HCRT (hypocretin neuropeptide precursor)
- NRG1 (neuregulin 1)
- PDYN (prodynorphin)
- PTGS2 (prostaglandin-endoperoxide synthase 2)
- TP53 (tumor protein p53)
- RGS20 (regulator of G protein signaling 20)
- RGS17 (regulator of G protein signaling 17)
- GAL (galanin and GMAP prepropeptide)
- ANKK1 (ankyrin repeat and kinase domain containing 1)
- CAMK2B (calcium/calmodulin dependent protein kinase II beta)
- SCARB1 (scavenger receptor class B member 1)
- ESR1 (estrogen receptor 1)
- FDFT1 (farnesyl-diphosphate farnesyltransferase 1)
- NCAM1 (neural cell adhesion molecule 1)
- APOL2 (apolipoprotein L2)
- GCC1 (GRIP and coiled-coil domain containing 1)

Score 0.1 to 0.3 (3):
GULOP, WAS, ANKFN1

Score below 0.1, mostly text-mined (121):
CRP, OPN1MW, OPN1MW2, OPN1MW3, BDNF, WASF2, TNF, ADRA1A, ADRA2B, AGRP, BRS3, EDNRA, GPR42, CXCL8, IL10, PRL, SSTR4, WASF1, ARTN, LPAR2, CXCR6, ACKR3, ABCA1, AIF1, AKR1B1,
APP, TSPO, CALM3, CASP3, CASP8, CASP9, CBR1, KRIT1, CD38, CFTR, CHAT, CHRM3, CHRNA7, MAP3K8, CRYGD, CTRL, CYP1A2, CYP2B6, CYP2C9, DBH, ACE, DCX, DMD, DNASE1L3, ELK3,
EP300, ERG, FCGR3A, FCGR3B, GLUL, HPRT1, HES1, HTR1A, HTR2B, CXCL10, INSRR, STMN1, LEP, MAOA, MTR, NTS, PAEP, CDK16, PER1, POR, PTPA, PPP5C, PPT1, PRKACG, PROC,
CCL2, SGCG, SLC6A3, SULT1E1, TAC1, TGFB1, TLR1, BEST1, BAS, BFSP2, PPFIA2, NR1I2, MAP3K14, BAG3, TLK1, TLR6, WASF3, JTB, CILK1, SYNM, NOC2L, DISC1, FLVCR1, ATF7IP, IFT122,
ALLC, USE1, PBK, SLC17A6, TRIB3, XYLT2, CDK15, UBE2Z, CAMKMT, PANK2, EBPL, PCSK9, COPD, HCA1, HES5, SMIM10L2A, NPS, SMIM10L2B, PSS, TEC, LINC01672
